Adipose-derived stem cell, Abdominal adipose tissue
Homo sapiens, CellMarker 2.0

Cell Ontology: CL:0000034
Papers: A comparative study of aggrecan synthesis between natural articular chondrocytes and differentiated chondrocytes from adipose derived stem cells in 3D culture. Advanced biomedical research 2012 (PMID 23210083) | Effect of activated autologous platelet-rich plasma on proliferation and osteogenic differentiation of human adipose-derived stem cells in vitro. American journal of translational research 2015 (PMID 25901195)
Tissue: Abdominal adipose tissue
Condition: normal

Marker genes (10):
- CD14 (CD14 molecule): experiment (PMID 23210083)
- CD34 (CD34 molecule): experiment (PMID 25901195)
- CD44 (CD44 molecule (IN blood group)): experiment (PMID 23210083, 25901195)
- ENG (endoglin): experiment (PMID 23210083, 25901195)
- ITGA4 (integrin subunit alpha 4): experiment (PMID 25901195)
- ITGB1 (integrin subunit beta 1): reported as CD29; experiment (PMID 25901195)
- NT5E (5'-nucleotidase ecto): reported as CD73; experiment (PMID 25901195)
- PECAM1 (platelet and endothelial cell adhesion molecule 1): reported as CD31; experiment (PMID 25901195)
- PTPRC (protein tyrosine phosphatase receptor type C): reported as CD45; experiment (PMID 23210083)
- THY1 (Thy-1 cell surface antigen): reported as CD90; experiment (PMID 23210083, 25901195)
